glycine
Homo sapiens, DSigDB

Evidence: ChEMBL activity

Targets (5):
- CYP1A2 (cytochrome P450 family 1 subfamily A member 2)
- CYP2C19 (cytochrome P450 family 2 subfamily C member 19)
- CYP2C9 (cytochrome P450 family 2 subfamily C member 9)
- CYP2D6 (cytochrome P450 family 2 subfamily D member 6 (gene/pseudogene))
- CYP3A4 (cytochrome P450 family 3 subfamily A member 4)
